Organism: Caenorhabditis elegans
Source: WormEnrichr library RNAi Phenotypes WormBase 2018
Set type: genes associated with a phenotype

Genes (14):
- catp-8 (putative manganese-transporting ATPase catp-8)
- ced-9 (Apoptosis regulator ced-9)
- chc-1 (putative clathrin heavy chain 1)
- kin-19 (Casein kinase I isoform alpha)
- nsf-1 (Vesicle-fusing ATPase)
- rab-7 (Ras-related protein Rab-7a)
- rme-8 (J domain-containing protein)
- sec-5 (Exocyst complex component 2)
- snr-2 (putative small nuclear ribonucleoprotein-associated protein B)
- spcs-2 (Signal peptidase complex subunit 2)
- trpp-3 (Trafficking protein particle complex subunit 3 homolog)
- vha-16 (V-type proton ATPase subunit)
- vtip-1 (Vha Twelve Interacting Protein)
- wee-1.3 (Membrane-associated tyrosine- and threonine-specific cdc2-inhibitory kinase wee-1.3)

Gene list: integrity of membranous organelles defective early emb WBPhenotype:0000767
